AT3G52440 binding targets (part 2 of 3)
Arabidopsis thaliana, Plant Cistrome DAP-seq (O'Malley et al. 2016)

Family: C2C2dof
Product: Dof-type zinc finger DNA-binding family protein
GEO sample: GSM1925172
Assay: DAP-seq on PCR-amplified, unmethylated leaf genomic DNA
Peaks: 24177
Target rule: peak summit from 1,000 bp upstream to 200 bp downstream of the gene start

Genes with a peak near their start, continued:
AT3G05540, AT3G05545, AT3G05570, AT3G05600, AT3G05725, AT3G05741, AT3G05746, AT3G05910, AT3G05936, AT3G05937, AT3G05940, AT3G05975, AT3G06019, AT3G06090, AT3G06142, AT3G06145, AT3G06150, AT3G06200, AT3G06330, AT3G06340, AT3G06390, AT3G06410, AT3G06435, AT3G06455, AT3G06545,
AT3G06590, AT3G06620, AT3G06660, AT3G06760, AT3G06770, AT3G06778, AT3G06840, AT3G06890, AT3G06962, AT3G07090, AT3G07110, AT3G07115, AT3G07120, AT3G07180, AT3G07210, AT3G07270, AT3G07290, AT3G07320, AT3G07450, AT3G07500, AT3G07510, AT3G07540, AT3G07568, AT3G07620, AT3G07690,
AT3G07710, AT3G07720, AT3G07760, AT3G07790, AT3G07810, AT3G07870, AT3G07890, AT3G07930, AT3G08030, AT3G08600, AT3G08610, AT3G08620, AT3G08630, AT3G08650, AT3G08660, AT3G08762, AT3G08943, AT3G08947, AT3G09010, AT3G09040, AT3G09050, AT3G09085, AT3G09160, AT3G09310, AT3G09340,
AT3G09360, AT3G09380, AT3G09440, AT3G09505, AT3G09570, AT3G09800, AT3G09970, AT3G09980, AT3G10015, AT3G10040, AT3G10120, AT3G10130, AT3G10180, AT3G10185, AT3G10190, AT3G10330, AT3G10526, AT3G10585, AT3G10760, AT3G10880, AT3G10915, AT3G10930, AT3G10986, AT3G11210, AT3G11230,
AT3G11390, AT3G11402, AT3G11405, AT3G11420, AT3G11490, AT3G11600, AT3G11740, AT3G11760, AT3G11773, AT3G11850, AT3G11860, AT3G11880, AT3G11930, AT3G12040, AT3G12050, AT3G12180, AT3G12190, AT3G12345, AT3G12350, AT3G12430, AT3G12470, AT3G12730, AT3G12760, AT3G12835, AT3G12840,
AT3G12870, AT3G12880, AT3G12915, AT3G12950, AT3G13000, AT3G13010, AT3G13061, AT3G13062, AT3G13180, AT3G13190, AT3G13277, AT3G13310, AT3G13335, AT3G13340, AT3G13433, AT3G13480, AT3G13500, AT3G13560, AT3G13594, AT3G13630, AT3G13650, AT3G13660, AT3G13662, AT3G13680, AT3G13700,
AT3G13740, AT3G13770, AT3G13820, AT3G13880, AT3G13898, AT3G13900, AT3G13910, AT3G13930, AT3G13950, AT3G13980, AT3G13990, AT3G14075, AT3G14170, AT3G14172, AT3G14185, AT3G14190, AT3G14205, AT3G14260, AT3G14410, AT3G14430, AT3G14431, AT3G14475, AT3G14480, AT3G14560, AT3G14595,
AT3G14730, AT3G14780, AT3G14840, AT3G14855, AT3G14860, AT3G15260, AT3G15300, AT3G15350, AT3G15357, AT3G15380, AT3G15395, AT3G15420, AT3G15430, AT3G15440, AT3G15450, AT3G15578, AT3G15650, AT3G15690, AT3G15740, AT3G15750, AT3G15800, AT3G15870, AT3G15890, AT3G15970, AT3G16060,
AT3G16070, AT3G16160, AT3G16180, AT3G16220, AT3G16230, AT3G16280, AT3G16330, AT3G16350, AT3G16530, AT3G16560, AT3G16565, AT3G16660, AT3G16800, AT3G16820, AT3G16880, AT3G16940, AT3G16970, AT3G17080, AT3G17120, AT3G17155, AT3G17190, AT3G17261, AT3G17265, AT3G17270, AT3G17340,
AT3G17370, AT3G17380, AT3G17400, AT3G17410, AT3G17490, AT3G17500, AT3G17550, AT3G17560, AT3G17580, AT3G17680, AT3G17740, AT3G17750, AT3G17800, AT3G17920, AT3G17940, AT3G17950, AT3G18020, AT3G18050, AT3G18180, AT3G18340, AT3G18420, AT3G18450, AT3G18470, AT3G18500, AT3G18580,
AT3G18600, AT3G18640, AT3G18670, AT3G18680, AT3G18773, AT3G18900, AT3G18930, AT3G18940, AT3G18950, AT3G19030, AT3G19035, AT3G19055, AT3G19085, AT3G19100, AT3G19274, AT3G19330, AT3G19460, AT3G19500, AT3G19540, AT3G19550, AT3G19560, AT3G19790, AT3G19800, AT3G19850, AT3G20155,
AT3G20200, AT3G20230, AT3G20260, AT3G20270, AT3G20380, AT3G20490, AT3G20557, AT3G20640, AT3G20730, AT3G20760, AT3G20898, AT3G20920, AT3G20930, AT3G20966, AT3G21080, AT3G21140, AT3G21215, AT3G21300, AT3G21310, AT3G21338, AT3G21371, AT3G21390, AT3G21410, AT3G21470, AT3G21540,
AT3G21600, AT3G21610, AT3G21620, AT3G21650, AT3G21710, AT3G21950, AT3G22020, AT3G22022, AT3G22070, AT3G22072, AT3G22080, AT3G22090, AT3G22100, AT3G22104, AT3G22150, AT3G22270, AT3G22275, AT3G22436, AT3G22440, AT3G22510, AT3G22520, AT3G22580, AT3G22600, AT3G22620, AT3G22720,
AT3G22723, AT3G22800, AT3G22810, AT3G22850, AT3G22940, AT3G22968, AT3G22970, AT3G23160, AT3G23170, AT3G23172, AT3G23190, AT3G23200, AT3G23255, AT3G23300, AT3G23310, AT3G23390, AT3G23420, AT3G23680, AT3G23685, AT3G23930, AT3G23955, AT3G23960, AT3G24110, AT3G24130, AT3G24180,
AT3G24190, AT3G24210, AT3G24420, AT3G24518, AT3G24535, AT3G24542, AT3G24610, AT3G24700, AT3G25030, AT3G25090, AT3G25120, AT3G25130, AT3G25190, AT3G25200, AT3G25210, AT3G25233, AT3G25240, AT3G25590, AT3G25597, AT3G25610, AT3G25640, AT3G25660, AT3G25670, AT3G25700, AT3G25727,
AT3G25750, AT3G25790, AT3G25795, AT3G25810, AT3G26020, AT3G26380, AT3G26430, AT3G26460, AT3G26470, AT3G26511, AT3G26560, AT3G26561, AT3G26670, AT3G26747, AT3G26750, AT3G26760, AT3G26820, AT3G26850, AT3G26860, AT3G26880, AT3G26934, AT3G26935, AT3G26950, AT3G27025, AT3G27027,
AT3G27040, AT3G27050, AT3G27140, AT3G27150, AT3G27230, AT3G27290, AT3G27320, AT3G27325, AT3G27330, AT3G27340, AT3G27350, AT3G27390, AT3G27400, AT3G27410, AT3G27415, AT3G27416, AT3G27420, AT3G27570, AT3G27590, AT3G27700, AT3G27809, AT3G27835, AT3G27884, AT3G28155, AT3G28190,
AT3G28216, AT3G28220, AT3G28243, AT3G28250, AT3G28310, AT3G28330, AT3G28530, AT3G28540, AT3G28550, AT3G28580, AT3G28600, AT3G28610, AT3G28620, AT3G28690, AT3G28695, AT3G28700, AT3G28710, AT3G28760, AT3G28770, AT3G28820, AT3G28840, AT3G28850, AT3G28870, AT3G28925, AT3G29034,
AT3G29036, AT3G29050, AT3G29075, AT3G29130, AT3G29255, AT3G29270, AT3G29431, AT3G29633, AT3G29797, AT3G29830, AT3G30220, AT3G30230, AT3G30235, AT3G30280, AT3G30345, AT3G30391, AT3G32036, AT3G32040, AT3G32130, AT3G32160, AT3G32180, AT3G32400, AT3G32904, AT3G32940, AT3G32980,
AT3G33187, AT3G33528, AT3G33530, AT3G41761, AT3G41979, AT3G42130, AT3G42155, AT3G42160, AT3G42550, AT3G42660, AT3G42830, AT3G42850, AT3G42940, AT3G43150, AT3G43220, AT3G43230, AT3G43250, AT3G43402, AT3G43430, AT3G43431, AT3G43490, AT3G43610, AT3G43623, AT3G43833, AT3G43890,
AT3G43900, AT3G43960, AT3G44070, AT3G44080, AT3G44090, AT3G44150, AT3G44171, AT3G44220, AT3G44280, AT3G44440, AT3G44580, AT3G44690, AT3G44760, AT3G44783, AT3G44800, AT3G44810, AT3G44820, AT3G44830, AT3G44955, AT3G44960, AT3G44970, AT3G45160, AT3G45210, AT3G45230, AT3G45248,
AT3G45252, AT3G45275, AT3G45285, AT3G45330, AT3G45390, AT3G45400, AT3G45430, AT3G45443, AT3G45460, AT3G45470, AT3G45525, AT3G45555, AT3G45570, AT3G45630, AT3G45810, AT3G45851, AT3G45990, AT3G46110, AT3G46190, AT3G46220, AT3G46240, AT3G46270, AT3G46300, AT3G46420, AT3G46430,
AT3G46570, AT3G46680, AT3G46690, AT3G46700, AT3G46720, AT3G46800, AT3G46875, AT3G46880, AT3G46901, AT3G46910, AT3G46990, AT3G47030, AT3G47050, AT3G47120, AT3G47130, AT3G47150, AT3G47200, AT3G47210, AT3G47400, AT3G47543, AT3G47550, AT3G47560, AT3G47570, AT3G47800, AT3G47910,
AT3G48060, AT3G48131, AT3G48180, AT3G48185, AT3G48208, AT3G48230, AT3G48275, AT3G48390, AT3G48420, AT3G48440, AT3G48480, AT3G48510, AT3G48550, AT3G48570, AT3G48760, AT3G48840, AT3G48900, AT3G48980, AT3G49060, AT3G49115, AT3G49140, AT3G49142, AT3G49150, AT3G49210, AT3G49307,
AT3G49450, AT3G49480, AT3G49510, AT3G49540, AT3G49650, AT3G49725, AT3G49800, AT3G49810, AT3G49820, AT3G49930, AT3G49950, AT3G49960, AT3G49990, AT3G50040, AT3G50050, AT3G50120, AT3G50123, AT3G50180, AT3G50200, AT3G50230, AT3G50350, AT3G50380, AT3G50390, AT3G50420, AT3G50430,
AT3G50505, AT3G50550, AT3G50620, AT3G50650, AT3G50651, AT3G50695, AT3G50710, AT3G50780, AT3G50800, AT3G50808, AT3G50810, AT3G50880, AT3G50910, AT3G50925, AT3G51057, AT3G51070, AT3G51075, AT3G51090, AT3G51130, AT3G51180, AT3G51210, AT3G51230, AT3G51290, AT3G51320, AT3G51325,
AT3G51620, AT3G51632, AT3G51670, AT3G51710, AT3G51720, AT3G51750, AT3G51870, AT3G51930, AT3G51950, AT3G51980, AT3G51990, AT3G52230, AT3G52240, AT3G52250, AT3G52260, AT3G52330, AT3G52360, AT3G52480, AT3G52520, AT3G52580, AT3G52610, AT3G52630, AT3G52740, AT3G52748, AT3G52800,
AT3G52900, AT3G52905, AT3G52920, AT3G53070, AT3G53190, AT3G53560, AT3G53590, AT3G53690, AT3G53820, AT3G53850, AT3G53930, AT3G53950, AT3G54080, AT3G54120, AT3G54150, AT3G54160, AT3G54270, AT3G54290, AT3G54390, AT3G54400, AT3G54410, AT3G54500, AT3G54510, AT3G54550, AT3G54570,
AT3G54580, AT3G54625, AT3G54630, AT3G54680, AT3G54740, AT3G54760, AT3G54780, AT3G54802, AT3G54830, AT3G54925, AT3G55020, AT3G55050, AT3G55080, AT3G55240, AT3G55290, AT3G55390, AT3G55410, AT3G55640, AT3G55672, AT3G55677, AT3G55930, AT3G55940, AT3G55960, AT3G56230, AT3G56370,
AT3G56408, AT3G56410, AT3G56430, AT3G56460, AT3G56470, AT3G56480, AT3G56510, AT3G56520, AT3G56580, AT3G56760, AT3G56810, AT3G56930, AT3G57072, AT3G57120, AT3G57157, AT3G57160, AT3G57200, AT3G57210, AT3G57220, AT3G57250, AT3G57310, AT3G57400, AT3G57450, AT3G57460, AT3G57490,
AT3G57500, AT3G57590, AT3G57600, AT3G57630, AT3G57640, AT3G57700, AT3G57710, AT3G57720, AT3G57780, AT3G57800, AT3G57830, AT3G57930, AT3G57940, AT3G57950, AT3G57990, AT3G58030, AT3G58210, AT3G58220, AT3G58240, AT3G58290, AT3G58310, AT3G58320, AT3G58380, AT3G58420, AT3G58600,
AT3G58660, AT3G58720, AT3G58730, AT3G58760, AT3G58770, AT3G58800, AT3G58880, AT3G58890, AT3G59020, AT3G59070, AT3G59110, AT3G59150, AT3G59190, AT3G59210, AT3G59230, AT3G59300, AT3G59320, AT3G59340, AT3G59350, AT3G59370, AT3G59440, AT3G59450, AT3G59460, AT3G59540, AT3G59570,
AT3G59580, AT3G59590, AT3G59610, AT3G59620, AT3G59660, AT3G59670, AT3G59680, AT3G59730, AT3G59740, AT3G59750, AT3G59765, AT3G59926, AT3G59950, AT3G60040, AT3G60075, AT3G60080, AT3G60245, AT3G60310, AT3G60320, AT3G60450, AT3G60510, AT3G60680, AT3G60690, AT3G60700, AT3G60800,
AT3G60810, AT3G60980, AT3G61010, AT3G61198, AT3G61210, AT3G61310, AT3G61390, AT3G61490, AT3G61610, AT3G61660, AT3G61670, AT3G61690, AT3G61700, AT3G61723, AT3G61763, AT3G61770, AT3G61790, AT3G61820, AT3G61825, AT3G61898, AT3G61900, AT3G61920, AT3G61950, AT3G61962, AT3G62010,
AT3G62040, AT3G62050, AT3G62060, AT3G62070, AT3G62080, AT3G62270, AT3G62380, AT3G62422, AT3G62460, AT3G62530, AT3G62590, AT3G62620, AT3G62630, AT3G62790, AT3G62820, AT3G62870, AT3G62930, AT3G62960, AT3G62970, AT3G63003, AT3G63006, AT3G63020, AT3G63050, AT3G63070, AT3G63240,
AT3G63270, AT3G63340, AT3G63450, AT3G66652, AT4G00130, AT4G00160, AT4G00250, AT4G00270, AT4G00305, AT4G00320, AT4G00872, AT4G00880, AT4G00890, AT4G00893, AT4G00895, AT4G00910, AT4G00940, AT4G00955, AT4G00960, AT4G00980, AT4G00985, AT4G01020, AT4G01090, AT4G01130, AT4G01400,
AT4G01410, AT4G01455, AT4G01460, AT4G01575, AT4G01580, AT4G01593, AT4G01600, AT4G01650, AT4G01671, AT4G01735, AT4G01740, AT4G01895, AT4G01960, AT4G01985, AT4G02030, AT4G02100, AT4G02160, AT4G02170, AT4G02180, AT4G02200, AT4G02210, AT4G02220, AT4G02325, AT4G02410, AT4G02425,
AT4G02480, AT4G02540, AT4G02610, AT4G02620, AT4G02630, AT4G02660, AT4G02690, AT4G02800, AT4G02860, AT4G02940, AT4G03010, AT4G03020, AT4G03115, AT4G03120, AT4G03140, AT4G03230, AT4G03260, AT4G03370, AT4G03420, AT4G03565, AT4G03566, AT4G03635, AT4G04180, AT4G04200, AT4G04315,
AT4G04320, AT4G04460, AT4G04614, AT4G04630, AT4G04650, AT4G04670, AT4G04750, AT4G04925, AT4G04953, AT4G04972, AT4G04980, AT4G05018, AT4G05060, AT4G05091, AT4G05170, AT4G05220, AT4G05260, AT4G05497, AT4G05523, AT4G05632, AT4G06490, AT4G06536, AT4G06599, AT4G06676, AT4G06688,
AT4G07524, AT4G07786, AT4G07825, AT4G07950, AT4G08035, AT4G08039, AT4G08160, AT4G08170, AT4G08176, AT4G08190, AT4G08260, AT4G08460, AT4G08570, AT4G08800, AT4G08868, AT4G08967, AT4G08990, AT4G09040, AT4G09070, AT4G09090, AT4G09100, AT4G09130, AT4G09150, AT4G09160, AT4G09190,
AT4G09340, AT4G09360, AT4G09462, AT4G09500, AT4G09640, AT4G09660, AT4G09690, AT4G09880, AT4G09930, AT4G09950, AT4G09965, AT4G09970, AT4G10030, AT4G10130, AT4G10140, AT4G10190, AT4G10260, AT4G10265, AT4G10300, AT4G10360, AT4G10390, AT4G10480, AT4G10490, AT4G10507, AT4G10550,
AT4G10613, AT4G10630, AT4G10650, AT4G10680, AT4G10730, AT4G10740, AT4G10750, AT4G10890, AT4G10925, AT4G10940, AT4G11120, AT4G11170, AT4G11211, AT4G11270, AT4G11320, AT4G11430, AT4G11440, AT4G11450, AT4G11521, AT4G11560, AT4G11570, AT4G11670, AT4G11680, AT4G11690, AT4G11790,
AT4G11910, AT4G11950, AT4G12100, AT4G12140, AT4G12210, AT4G12240, AT4G12334, AT4G12360, AT4G12405, AT4G12450, AT4G12580, AT4G12710, AT4G12735, AT4G12750, AT4G12760, AT4G12790, AT4G12820, AT4G12825, AT4G12830, AT4G12917, AT4G12950, AT4G13000, AT4G13030, AT4G13245, AT4G13261,
AT4G13266, AT4G13330, AT4G13360, AT4G13450, AT4G13505, AT4G13530, AT4G13550, AT4G13580, AT4G13590, AT4G13600, AT4G13650, AT4G13710, AT4G13720, AT4G13730, AT4G13918, AT4G13990, AT4G14020, AT4G14060, AT4G14090, AT4G14096, AT4G14165, AT4G14200, AT4G14226, AT4G14240, AT4G14250,
AT4G14290, AT4G14300, AT4G14301, AT4G14320, AT4G14330, AT4G14342, AT4G14380, AT4G14403, AT4G14420, AT4G14450, AT4G14480, AT4G14490, AT4G14500, AT4G14548, AT4G14740, AT4G14746, AT4G14820, AT4G14930, AT4G14990, AT4G15061, AT4G15160, AT4G15242, AT4G15270, AT4G15420, AT4G15430,
AT4G15640, AT4G15650, AT4G15660, AT4G15670, AT4G15680, AT4G15690, AT4G15700, AT4G15720, AT4G15755, AT4G15790, AT4G15830, AT4G15840, AT4G15990, AT4G16000, AT4G16024, AT4G16050, AT4G16080, AT4G16090, AT4G16140, AT4G16141, AT4G16200, AT4G16442, AT4G16447, AT4G16451, AT4G16460,
AT4G16560, AT4G16580, AT4G16610, AT4G16650, AT4G16680, AT4G16695, AT4G16720, AT4G16748, AT4G16750, AT4G16765, AT4G16770, AT4G16807, AT4G16850, AT4G17150, AT4G17180, AT4G17240, AT4G17245, AT4G17250, AT4G17350, AT4G17360, AT4G17370, AT4G17486, AT4G17565, AT4G17585, AT4G17620,
AT4G17650, AT4G17660, AT4G17670, AT4G17720, AT4G17760, AT4G17765, AT4G17810, AT4G17900, AT4G17960, AT4G17990, AT4G17998, AT4G18030, AT4G18150, AT4G18180, AT4G18220, AT4G18280, AT4G18340, AT4G18422, AT4G18465, AT4G18500, AT4G18520, AT4G18530, AT4G18570, AT4G18590, AT4G18596,
AT4G18630, AT4G18815, AT4G18820, AT4G18840, AT4G18850, AT4G18930, AT4G18950, AT4G18975, AT4G19010, AT4G19050, AT4G19060, AT4G19160, AT4G19180, AT4G19200, AT4G19220, AT4G19360, AT4G19380, AT4G19390, AT4G19400, AT4G19410, AT4G19440, AT4G19450, AT4G19460, AT4G19530, AT4G19570,
AT4G19580, AT4G19670, AT4G19740, AT4G19760, AT4G19830, AT4G19890, AT4G19925, AT4G19950, AT4G19970, AT4G20040, AT4G20095, AT4G20190, AT4G20300, AT4G20430, AT4G20760, AT4G20790, AT4G20800, AT4G20930, AT4G20970, AT4G21065, AT4G21215, AT4G21240, AT4G21260, AT4G21310, AT4G21366,
AT4G21450, AT4G21500, AT4G21520, AT4G21700, AT4G21770, AT4G21780, AT4G21870, AT4G21880, AT4G21910, AT4G21920, AT4G21970, AT4G22060, AT4G22160, AT4G22165, AT4G22212, AT4G22214, AT4G22280, AT4G22285, AT4G22350, AT4G22360, AT4G22440, AT4G22513, AT4G22560, AT4G22720, AT4G22730,
AT4G22770, AT4G22860, AT4G22900, AT4G22980, AT4G23040, AT4G23050, AT4G23110, AT4G23350, AT4G23370, AT4G23380, AT4G23390, AT4G23432, AT4G23440, AT4G23520, AT4G23530, AT4G23670, AT4G23720, AT4G23730, AT4G23770, AT4G23870, AT4G23895, AT4G23930, AT4G24015, AT4G24025, AT4G24030,
AT4G24050, AT4G24060, AT4G24110, AT4G24140, AT4G24170, AT4G24204, AT4G24231, AT4G24300, AT4G24310, AT4G24420, AT4G24565, AT4G24710, AT4G24805, AT4G24840, AT4G24970, AT4G24973, AT4G25030, AT4G25150, AT4G25170, AT4G25330, AT4G25433, AT4G25580, AT4G25710, AT4G25719, AT4G25790,
AT4G25835, AT4G25870, AT4G25980, AT4G26040, AT4G26130, AT4G26210, AT4G26280, AT4G26390, AT4G26410, AT4G26470, AT4G26483, AT4G26490, AT4G26540, AT4G26582, AT4G26620, AT4G26660, AT4G26675, AT4G26701, AT4G26710, AT4G26790, AT4G26830, AT4G26910, AT4G26950, AT4G27220, AT4G27240,
AT4G27350, AT4G27360, AT4G27415, AT4G27435, AT4G27450, AT4G27480, AT4G27560, AT4G27585, AT4G27590, AT4G27595, AT4G27620, AT4G27660, AT4G27740, AT4G27870, AT4G27885, AT4G27890, AT4G27980, AT4G28080, AT4G28100, AT4G28150, AT4G28290, AT4G28300, AT4G28330, AT4G28380, AT4G28650,
AT4G28690, AT4G28770, AT4G28775, AT4G28780, AT4G28800, AT4G28811, AT4G28815, AT4G28840, AT4G28940, AT4G29020, AT4G29033, AT4G29035, AT4G29050, AT4G29070, AT4G29100, AT4G29103, AT4G29110, AT4G29200, AT4G29450, AT4G29490, AT4G29560, AT4G29590, AT4G29600, AT4G29620, AT4G29640,
AT4G29650, AT4G29654, AT4G29680, AT4G29790, AT4G29920, AT4G29950, AT4G29960, AT4G30020, AT4G30040, AT4G30130, AT4G30250, AT4G30330, AT4G30350, AT4G30500, AT4G30620, AT4G30630, AT4G30670, AT4G30770, AT4G30790, AT4G30820, AT4G30940, AT4G31000, AT4G31010, AT4G31030, AT4G31040,
AT4G31050, AT4G31100, AT4G31110, AT4G31140, AT4G31240, AT4G31248, AT4G31250, AT4G31265, AT4G31270, AT4G31280, AT4G31290, AT4G31360, AT4G31408, AT4G31410, AT4G31450, AT4G31460, AT4G31620, AT4G31640, AT4G31660, AT4G31740, AT4G31830, AT4G31895, AT4G31985, AT4G32000, AT4G32020,
AT4G32030, AT4G32105, AT4G32140, AT4G32175, AT4G32272, AT4G32330, AT4G32342, AT4G32350, AT4G32360, AT4G32475, AT4G32600, AT4G32620, AT4G32670, AT4G32700, AT4G32780, AT4G32785, AT4G32820, AT4G32860, AT4G32990, AT4G33110, AT4G33130, AT4G33140, AT4G33160, AT4G33170, AT4G33280,
AT4G33290, AT4G33440, AT4G33565, AT4G33590, AT4G33700, AT4G33740, AT4G33770, AT4G33820, AT4G33830, AT4G33860, AT4G33870, AT4G33890, AT4G33900, AT4G33905, AT4G33960, AT4G33980, AT4G33985, AT4G34220, AT4G34320, AT4G34480, AT4G34540, AT4G34555, AT4G34560, AT4G34588, AT4G34600,
AT4G34630, AT4G34750, AT4G34770, AT4G34881, AT4G34960, AT4G34975, AT4G35070, AT4G35120, AT4G35200, AT4G35210, AT4G35270, AT4G35360, AT4G35370, AT4G35380, AT4G35510, AT4G35540, AT4G35660, AT4G35720, AT4G35733, AT4G35810, AT4G35837, AT4G35850, AT4G35985, AT4G35987, AT4G36032,
AT4G36080, AT4G36140, AT4G36270, AT4G36390, AT4G36430, AT4G36470, AT4G36520, AT4G36580, AT4G36590, AT4G36600, AT4G36635, AT4G36750, AT4G36840, AT4G36860, AT4G36970, AT4G36988, AT4G37022, AT4G37080, AT4G37100, AT4G37110, AT4G37180, AT4G37210, AT4G37220, AT4G37240, AT4G37250,
AT4G37280, AT4G37295, AT4G37380, AT4G37510, AT4G37520, AT4G37530, AT4G37550, AT4G37660, AT4G37690, AT4G37810, AT4G37830, AT4G37860, AT4G37900, AT4G37950, AT4G38050, AT4G38052, AT4G38070, AT4G38215, AT4G38250, AT4G38380, AT4G38480, AT4G38520, AT4G38670, AT4G38730, AT4G38780,
AT4G38781, AT4G38790, AT4G38810, AT4G38825, AT4G38870, AT4G39170, AT4G39190, AT4G39200, AT4G39230, AT4G39235, AT4G39240, AT4G39270, AT4G39360, AT4G39380, AT4G39470, AT4G39580, AT4G39600, AT4G39630, AT4G39670, AT4G39680, AT4G39700, AT4G39720, AT4G39750, AT4G39753, AT4G39790,
AT4G39810, AT4G39840, AT4G39860, AT4G39865, AT4G39870, AT4G39900, AT4G39970, AT4G39985, AT4G40040, AT4G40045, AT5G01020, AT5G01030, AT5G01050, AT5G01090, AT5G01110, AT5G01140, AT5G01170, AT5G01200, AT5G01250, AT5G01300, AT5G01365, AT5G01380, AT5G01430, AT5G01440, AT5G01445,
AT5G01660, AT5G01700, AT5G01720, AT5G01732, AT5G01740, AT5G01750, AT5G01860, AT5G01870, AT5G01880, AT5G01881, AT5G01890, AT5G01950, AT5G01960, AT5G01980, AT5G02330, AT5G02430, AT5G02435, AT5G02440, AT5G02480, AT5G02540, AT5G02550, AT5G02570, AT5G02580, AT5G02610, AT5G02670,
AT5G02680, AT5G02760, AT5G02910, AT5G02940, AT5G02950, AT5G03020, AT5G03130, AT5G03180, AT5G03220, AT5G03230, AT5G03250, AT5G03310, AT5G03330, AT5G03380, AT5G03390, AT5G03440, AT5G03445, AT5G03460, AT5G03480, AT5G03490, AT5G03560, AT5G03640, AT5G03750, AT5G03795, AT5G03820,
AT5G03830, AT5G03870, AT5G03890, AT5G03980, AT5G03990, AT5G04080, AT5G04120, AT5G04238, AT5G04267, AT5G04310, AT5G04350, AT5G04380, AT5G04460, AT5G04500, AT5G04550, AT5G04710, AT5G04730, AT5G04780, AT5G04860, AT5G04885, AT5G04980, AT5G05010, AT5G05090, AT5G05190, AT5G05220,
AT5G05240, AT5G05300, AT5G05310, AT5G05365, AT5G05420, AT5G05450, AT5G05510, AT5G05520, AT5G05530, AT5G05657, AT5G05790, AT5G05795, AT5G05830, AT5G05840, AT5G05965, AT5G05985, AT5G06020, AT5G06043, AT5G06060, AT5G06120, AT5G06125, AT5G06130, AT5G06330, AT5G06370, AT5G06380,
AT5G06470, AT5G06480, AT5G06570, AT5G06610, AT5G06660, AT5G06670, AT5G06685, AT5G06700, AT5G06810, AT5G07020, AT5G07040, AT5G07152, AT5G07170, AT5G07260, AT5G07310, AT5G07322, AT5G07330, AT5G07360, AT5G07410, AT5G07475, AT5G07580, AT5G07590, AT5G07675, AT5G07710, AT5G07790,
AT5G07800, AT5G07810, AT5G07940, AT5G07980, AT5G08010, AT5G08090, AT5G08139, AT5G08180, AT5G08200, AT5G08240, AT5G08350, AT5G08480, AT5G08520, AT5G08670, AT5G08680, AT5G09310, AT5G09340, AT5G09345, AT5G09445, AT5G09460, AT5G09461, AT5G09462, AT5G09463, AT5G09720, AT5G09800,
AT5G10020, AT5G10040, AT5G10190, AT5G10235, AT5G10278, AT5G10290, AT5G10350, AT5G10460, AT5G10570, AT5G10580, AT5G10620, AT5G10625, AT5G10650, AT5G10750, AT5G10800, AT5G10820, AT5G10830, AT5G10890, AT5G10950, AT5G10970, AT5G10980, AT5G10990, AT5G11020, AT5G11070, AT5G11130,
AT5G11140, AT5G11325, AT5G11330, AT5G11360, AT5G11370, AT5G11410, AT5G11460, AT5G11470, AT5G11500, AT5G11770, AT5G11780, AT5G11850, AT5G11870, AT5G11960, AT5G11990, AT5G12043, AT5G12150, AT5G12190, AT5G12236, AT5G12310, AT5G12320, AT5G12350, AT5G12420, AT5G12460, AT5G12470,
AT5G12890, AT5G12900, AT5G12910, AT5G12970, AT5G13090, AT5G13100, AT5G13130, AT5G13210, AT5G13310, AT5G13370, AT5G13410, AT5G13760, AT5G13770, AT5G13880, AT5G13970, AT5G13980, AT5G14011, AT5G14090, AT5G14150, AT5G14160, AT5G14210, AT5G14370, AT5G14390, AT5G14480, AT5G14495,
AT5G14500, AT5G14510, AT5G14590, AT5G14770, AT5G14900, AT5G14910, AT5G14920, AT5G14940, AT5G14970, AT5G15000, AT5G15030, AT5G15254, AT5G15260, AT5G15265, AT5G15270, AT5G15340, AT5G15560, AT5G15640, AT5G15660, AT5G15670, AT5G15725, AT5G15750, AT5G15790, AT5G15815, AT5G15820,
AT5G15845, AT5G15870, AT5G15880, AT5G15940, AT5G15948, AT5G15950, AT5G16010, AT5G16030, AT5G16070, AT5G16090, AT5G16110, AT5G16210, AT5G16230, AT5G16285, AT5G16286, AT5G16360, AT5G16410, AT5G16420, AT5G16450, AT5G16460, AT5G16470, AT5G16500, AT5G16567, AT5G16590, AT5G16610,
AT5G16680, AT5G16700, AT5G16720, AT5G16870, AT5G16880, AT5G16960, AT5G17070, AT5G17073, AT5G17080, AT5G17190, AT5G17233, AT5G17270, AT5G17470, AT5G17570, AT5G17630, AT5G17670, AT5G17700, AT5G17730, AT5G17840, AT5G17847, AT5G17850, AT5G17960, AT5G17980, AT5G18130, AT5G18160,
AT5G18220, AT5G18230, AT5G18245, AT5G18260, AT5G18310, AT5G18403, AT5G18420, AT5G18460, AT5G18490, AT5G18500, AT5G18600, AT5G18650, AT5G18720, AT5G18840, AT5G18950, AT5G18980, AT5G19060, AT5G19130, AT5G19150, AT5G19151, AT5G19172, AT5G19210, AT5G19257, AT5G19700, AT5G19710,
AT5G19720, AT5G19740, AT5G19870, AT5G19875, AT5G19900, AT5G19950, AT5G19960, AT5G20045, AT5G20060, AT5G20100, AT5G20120, AT5G20180, AT5G20450, AT5G20460, AT5G20500, AT5G20600, AT5G20610, AT5G20700, AT5G20810, AT5G20840, AT5G20860, AT5G20885, AT5G20940, AT5G20950, AT5G21030,
AT5G21090, AT5G21105, AT5G21900, AT5G21910, AT5G21970, AT5G22090, AT5G22180, AT5G22190, AT5G22210, AT5G22310, AT5G22340, AT5G22430, AT5G22450, AT5G22490, AT5G22530, AT5G22550, AT5G22730, AT5G22780, AT5G22788, AT5G22791, AT5G22850, AT5G22860, AT5G22920, AT5G22930, AT5G22990,
AT5G23100, AT5G23130, AT5G23155, AT5G23170, AT5G23240, AT5G23350, AT5G23360, AT5G23370, AT5G23380, AT5G23390, AT5G23400, AT5G23405, AT5G23430, AT5G23460, AT5G23480, AT5G23760, AT5G23830, AT5G23850, AT5G23890, AT5G23910, AT5G23970, AT5G24000, AT5G24010, AT5G24130, AT5G24155,
AT5G24165, AT5G24190, AT5G24220, AT5G24240, AT5G24250, AT5G24318, AT5G24355, AT5G24390, AT5G24430, AT5G24460, AT5G24570, AT5G24600, AT5G24620, AT5G24680, AT5G24710, AT5G24735, AT5G24760, AT5G24870, AT5G24880, AT5G25020, AT5G25030, AT5G25040, AT5G25050, AT5G25240, AT5G25280,
AT5G25360, AT5G25410, AT5G25475, AT5G25500, AT5G25590, AT5G25770, AT5G25840, AT5G25960, AT5G25970, AT5G26080, AT5G26090, AT5G26100, AT5G26160, AT5G26190, AT5G26280, AT5G26300, AT5G26320, AT5G26330, AT5G26600, AT5G26620, AT5G26630, AT5G26680, AT5G26710, AT5G26730, AT5G26740,
AT5G26800, AT5G26848, AT5G26912, AT5G27220, AT5G27530, AT5G27690, AT5G27750, AT5G27889, AT5G27890, AT5G27930, AT5G28000, AT5G28010, AT5G28040, AT5G28090, AT5G28237, AT5G28262, AT5G28400, AT5G28642, AT5G28690, AT5G29054, AT5G29613, AT5G30495, AT5G33330, AT5G33370, AT5G34828,
AT5G34882, AT5G34930, AT5G35050, AT5G35110, AT5G35120, AT5G35160, AT5G35180, AT5G35430, AT5G35470, AT5G35475, AT5G35525, AT5G35526, AT5G35560, AT5G35580, AT5G35610, AT5G35660, AT5G35690, AT5G35695, AT5G35735, AT5G35930, AT5G35940, AT5G35950, AT5G35970, AT5G36001, AT5G36190,
AT5G36200, AT5G36260, AT5G36300, AT5G36920, AT5G36925, AT5G36930, AT5G37160, AT5G37250, AT5G37310, AT5G37380, AT5G37474, AT5G37478, AT5G37520, AT5G37530, AT5G37730, AT5G37740, AT5G37790, AT5G37840, AT5G37860, AT5G37900, AT5G37940, AT5G37960, AT5G37980, AT5G38000, AT5G38010,
AT5G38070, AT5G38080, AT5G38155, AT5G38160, AT5G38170, AT5G38195, AT5G38197, AT5G38200, AT5G38210, AT5G38212, AT5G38270, AT5G38310, AT5G38340, AT5G38344, AT5G38570, AT5G38650, AT5G38690, AT5G38760, AT5G38780, AT5G38790, AT5G38820, AT5G38895, AT5G38930, AT5G38960, AT5G39090,
AT5G39120, AT5G39250, AT5G39380, AT5G39450, AT5G39471, AT5G39480, AT5G39490, AT5G39580, AT5G39581, AT5G39645, AT5G39770, AT5G39785, AT5G39850, AT5G40150, AT5G40155, AT5G40270, AT5G40348, AT5G40405, AT5G40470, AT5G40520, AT5G40540, AT5G40600, AT5G40620, AT5G40640, AT5G40700,
AT5G40710, AT5G40720, AT5G40830, AT5G40855, AT5G40860, AT5G40960, AT5G40970, AT5G40980, AT5G41050, AT5G41060, AT5G41100, AT5G41110, AT5G41130, AT5G41140, AT5G41180, AT5G41250, AT5G41310, AT5G41350, AT5G41380, AT5G41440, AT5G41450, AT5G41470, AT5G41490, AT5G41580, AT5G41605,
AT5G41612, AT5G41620, AT5G41640, AT5G41650, AT5G41685, AT5G41690, AT5G41730, AT5G41740, AT5G41750, AT5G41760, AT5G41761, AT5G41774, AT5G41780, AT5G41800, AT5G41920, AT5G41960, AT5G41970, AT5G42053, AT5G42200, AT5G42203, AT5G42223, AT5G42232, AT5G42280, AT5G42325, AT5G42350,
AT5G42360, AT5G42370, AT5G42405, AT5G42420, AT5G42430, AT5G42500, AT5G42504, AT5G42570, AT5G42660, AT5G42720, AT5G42860, AT5G42895, AT5G42905, AT5G42910, AT5G42930, AT5G42940, AT5G42950, AT5G43000, AT5G43180, AT5G43190, AT5G43200, AT5G43210, AT5G43230, AT5G43390, AT5G43401,
AT5G43535, AT5G43540, AT5G43680, AT5G43695, AT5G43755, AT5G43790, AT5G43910, AT5G43960, AT5G44040, AT5G44050, AT5G44060, AT5G44080, AT5G44090, AT5G44150, AT5G44260, AT5G44306, AT5G44350, AT5G44540, AT5G44565, AT5G44568, AT5G44569, AT5G44578, AT5G44582, AT5G44720, AT5G44730,
AT5G44770, AT5G44894, AT5G44910, AT5G44940, AT5G44960, AT5G44973, AT5G45000, AT5G45020, AT5G45120, AT5G45190, AT5G45200, AT5G45275, AT5G45280, AT5G45310, AT5G45320, AT5G45360, AT5G45440, AT5G45470, AT5G45475, AT5G45540, AT5G45690, AT5G45700, AT5G45720, AT5G45740, AT5G45745
